Organism: Mus musculus
Source: Gene Ontology annotations
Aspect: biological process
Evidence codes: IEA electronic annotation; ISO sequence orthology

Genes annotated directly (1):
- Nucks1 (nuclear casein kinase and cyclin-dependent kinase substrate 1): involved in, IEA; ISO

Further genes annotated to more specific terms (10):
Eef1a1, Zfyve1, Stom, Tbc1d20, Ppib, Vapa, Pik3c3, Vapb, Ythdc2, Hspa8

GO term: host-mediated perturbation of viral genome replication
A process in which a host organism alters or subverts viral genome replication.
Identifier: GO:0044827
Synonyms: modulation by host of viral genome replication; regulation by host of viral genome reproduction
Parent terms: is a host-mediated perturbation of viral process
Child terms with annotated genes: host-mediated activation of viral genome replication (11)
